# negative regulation of T cell mediated immune response to tumor cell

Organism: Rattus norvegicus
Source: Gene Ontology annotations
Aspect: biological process
Evidence codes: IEA electronic annotation; ISO sequence orthology; ISS sequence or structural similarity

Any process that stops, prevents, or reduces the frequency, rate, or extent of a T cell mediated immune response to tumor cell.

Genes annotated directly (10):
- Usp5 (ubiquitin specific peptidase 5): involved in, IEA; ISO
- Ufl1 (Ufm1-specific ligase 1): involved in, ISS; ISO
- 4930438A08Rikl (RIKEN cDNA 4930438A08 gene like): involved in, IEA
- Mapk3 (mitogen activated protein kinase 3): involved in, ISO
- Lag3 (lymphocyte activating 3): involved in, ISS; IEA; ISO
- Lao1 (L-amino acid oxidase 1): involved in, IEA
- Il4i1 (interleukin 4 induced 1): involved in, IEA; ISO
- Ahr (aryl hydrocarbon receptor): involved in, ISS; ISO
- Cd274 (CD274 molecule): involved in, ISO
- Pdcd1 (programmed cell death 1): involved in, ISO

Further genes annotated to more specific terms (1):
- Muc4 (mucin 4, cell surface associated)

Identifier: GO:0002841
Synonyms: down regulation of T cell mediated immune response to tumor cell; down-regulation of T cell mediated immune response to tumor cell; downregulation of T cell mediated immune response to tumor cell; negative regulation of T cell mediated immune response to tumour cell; negative regulation of T lymphocyte mediated immune response to tumor cell; negative regulation of T-cell mediated immune response to tumor cell
Parent terms: is a negative regulation of T cell mediated immunity; is a negative regulation of immune response to tumor cell; is a regulation of T cell mediated immune response to tumor cell
Regulates: negatively regulates T cell mediated immune response to tumor cell
Child terms with annotated genes: negative regulation of T cell mediated cytotoxicity directed against tumor cell target (1)
